# eukaryotic translation initiation factor 3 complex

Organism: Rattus norvegicus
Source: Gene Ontology annotations
Aspect: cellular component
Evidence codes: IBA biological aspect of ancestor; IEA electronic annotation; ISO sequence orthology; ISS sequence or structural similarity

A complex of several polypeptides that plays at least two important roles in protein synthesis: First, eIF3 binds to the 40S ribosome and facilitates loading of the Met-tRNA/eIF2.GTP ternary complex to form the 43S preinitiation complex. Subsequently, eIF3 apparently assists eIF4 in recruiting mRNAs to the 43S complex. The eIF3 complex contains five conserved core subunits, and may contain several additional proteins; the non-core subunits are thought to mediate association of the complex with specific sets of mRNAs.

Genes annotated directly (10):
- Dcdc2b (doublecortin domain containing 2B): part of, IEA
- Ddx3x (DEAD-box helicase 3, X-linked): part of, ISO
- Eif3a (eukaryotic translation initiation factor 3, subunit A): part of, IEA; ISS; ISO
- Eif3e (eukaryotic translation initiation factor 3 subunit E): part of, IEA; ISS; ISO
- Eif3el1 (eukaryotic translation initiation factor 3, subunit E like 1): part of, IEA
- Eif3f (eukaryotic translation initiation factor 3, subunit F): part of, IEA; ISO
- Eif3i (eukaryotic translation initiation factor 3, subunit I): part of, IEA; ISS; ISO
- Eif3k (eukaryotic translation initiation factor 3, subunit K): part of, IEA; IBA; ISO
- Eif3l (eukaryotic translation initiation factor 3, subunit L): part of, IEA; IBA; ISO
- Eif3m (eukaryotic translation initiation factor 3, subunit M): part of, IEA; IBA; ISO

Genes annotated directly: part of, IEA; ISS; IBA; ISO (6):
Eif3h, Eif3d, Eif3j, Eif3b, Eif3c, Eif3g

Identifier: GO:0005852
Synonyms: eIF-3; eIF3
Parent terms: is a protein-containing complex; part of cytoplasm
Child terms with annotated genes: eukaryotic translation initiation factor 3 complex, eIF3e (3); eukaryotic translation initiation factor 3 complex, eIF3m (8)
